# hydroxymethylpyrimidine kinase activity

Organism: Pseudomonas aeruginosa PAO1
Source: Gene Ontology annotations
Aspect: molecular function
Evidence codes: IBA biological aspect of ancestor; IEA electronic annotation

Catalysis of the reaction: 4-amino-5-hydroxymethyl-2-methylpyrimidine + ATP = 4-amino-2-methyl-5-phosphomethylpyrimidine + ADP + 2 H+.

Genes annotated directly (1):
- thiD (phosphomethylpyrimidine kinase): enables, IEA; IBA

Identifier: GO:0008902
Parent terms: is a kinase activity; is a phosphotransferase activity, alcohol group as acceptor
